Organism: Mus musculus
Source: TransmiR v3, literature

Repressed microRNAs (1):
- mmu-mir-199a-1: liver, EMSA, ChIP, Luciferase reporter assay; PMID 34774795

Transcription factor: Ncor1 (nuclear receptor co-repressor 1)
